ND5
Homo sapiens, Enrichr library BioPlex 2017

Set type: proteins that physically interact with the named protein or belong to its complex
Resource: http://bioplex.hms.harvard.edu/

Genes (14):
- NDUFA8 (NADH:ubiquinone oxidoreductase subunit A8)
- NDUFB11 (NADH:ubiquinone oxidoreductase subunit B11)
- ADGRE5 (adhesion G protein-coupled receptor E5)
- ENPP6 (ectonucleotide pyrophosphatase/phosphodiesterase 6)
- NDUFS7 (NADH:ubiquinone oxidoreductase core subunit S7)
- TACR1 (tachykinin receptor 1)
- NDUFB5 (NADH:ubiquinone oxidoreductase subunit B5)
- NDUFS3 (NADH:ubiquinone oxidoreductase core subunit S3)
- FNDC4 (fibronectin type III domain containing 4)
- YIPF3 (Yip1 domain family member 3)
- CLEC2D (C-type lectin domain family 2 member D)
- MRPL50 (mitochondrial ribosomal protein L50)
- NDUFS6 (NADH:ubiquinone oxidoreductase subunit S6)
- FUT1 (fucosyltransferase 1 (H blood group))
